GO term: positive regulation of transforming growth factor beta receptor signaling pathway
Species: Danio rerio
Database: Gene Ontology annotations
Description: Any process that activates or increases the frequency, rate or extent of TGF-beta receptor signaling pathway activity.
Identifier: GO:0030511
Synonyms: positive regulation of TGF-beta receptor signaling pathway; positive regulation of TGFbeta receptor signaling pathway; positive regulation of transforming growth factor beta receptor signalling pathway; up regulation of transforming growth factor beta receptor signaling pathway; up-regulation of transforming growth factor beta receptor signaling pathway; upregulation of transforming growth factor beta receptor signaling pathway
Parent terms: is a regulation of transforming growth factor beta receptor signaling pathway; is a positive regulation of transmembrane receptor protein serine/threonine kinase signaling pathway; is a positive regulation of cellular response to transforming growth factor beta stimulus
Regulates: positively regulates transforming growth factor beta receptor signaling pathway
Aspect: biological process
Evidence codes: IBA biological aspect of ancestor; ISS sequence or structural similarity

Genes annotated directly (3):
- hsp90ab1 (heat shock protein 90 alpha family class B member 1): involved in, ISS
- nrros (negative regulator of reactive oxygen species): involved in, ISS
- rnf111 (ring finger protein 111): involved in, IBA
